# Parkinson's disease

Organism: Homo sapiens
Source: miEAA, miRPathDB KEGG mature

microRNAs (7):
hsa-miR-196a-5p, hsa-miR-125a-5p, hsa-miR-3146, hsa-miR-3173-5p, hsa-miR-146b-3p, hsa-miR-4777-5p, hsa-miR-6799-3p
